Disease: hypohidrosis
Species: Mus musculus
Database: Rat Genome Database disease ontology annotations
Description: A sweat gland disease that is characterized by reduced ability to sweat, has symptom hyperthermia and dry skin of affected areas, and has material basis in trauma to the sweat glands.
Identifier: DOID:11155
Synonyms: oligohidrosis
Parent terms: is a sweat gland disease
Child terms with annotated genes: Naegeli-Franceschetti-Jadassohn syndrome (1); anhidrosis (9); hypohidrotic ectodermal dysplasia (10)
Evidence codes: IMP mutant phenotype; ISO sequence orthology

Genes annotated directly (37):
- Acta2 (actin alpha 2, smooth muscle, aorta): ISO from ClinVar PMID:25741868
- Aqp5 (aquaporin 5): IMP PMID:11773623
- Bicd2 (BICD cargo adaptor 2): ISO from ClinVar PMID:28492532
- Cftr (CF transmembrane conductance regulator): ISO from ClinVar PMID:11186891
- Chrnb2 (cholinergic receptor nicotinic beta 2 subunit): ISO from ClinVar PMID:26467025
- Col12a1 (collagen, type XII, alpha 1): ISO from ClinVar PMID:25741868
- Col3a1 (collagen, type III, alpha 1): ISO from ClinVar PMID:25741868
- Dsp (desmoplakin): ISO from ClinVar PMID:25741868
- Eda (ectodysplasin-A): ISO from ClinVar PMID:25741868
- Fbn1 (fibrillin 1): ISO from ClinVar PMID:15062093
- Fbn2 (fibrillin 2): ISO from ClinVar PMID:24033266
- Fkrp (fukutin related protein): ISO from ClinVar PMID:25741868
- Gfer (growth factor, augmenter of liver regeneration): ISO from ClinVar PMID:25741868
- Gnas (GNAS complex locus): ISO from ClinVar PMID:25741868
- Hdac8 (histone deacetylase 8): ISO from ClinVar PMID:21320778
- Jmjd1c (jumonji domain containing 1C): ISO from ClinVar PMID:28492532
- Mylk (myosin, light polypeptide kinase): ISO from ClinVar PMID:25741868
- Myo18b (myosin XVIIIb): ISO from ClinVar PMID:25741868
- Notch3 (notch 3): ISO from ClinVar PMID:26467025
- Opa3 (optic atrophy 3): ISO from ClinVar PMID:25741868
- Pigo (phosphatidylinositol glycan anchor biosynthesis, class O): ISO from ClinVar PMID:28492532
- Plod3 (procollagen-lysine, 2-oxoglutarate 5-dioxygenase 3): ISO from ClinVar PMID:28492532
- Polg (polymerase (DNA directed), gamma): ISO from ClinVar PMID:15477547
- Ptpn11 (protein tyrosine phosphatase, non-receptor type 11): ISO from ClinVar PMID:11992261
- Runx1 (runt related transcription factor 1): ISO from ClinVar PMID:23753029
- Scn4a (sodium channel, voltage-gated, type IV, alpha): ISO from ClinVar PMID:1310898
- Scn9a (sodium channel, voltage-gated, type IX, alpha): ISO from ClinVar PMID:19763161
- Shank3 (SH3 and multiple ankyrin repeat domains 3): ISO from ClinVar PMID:25188300
- Slc2a1 (solute carrier family 2 (facilitated glucose transporter), member 1): ISO from ClinVar PMID:25741868
- Slc6a1 (solute carrier family 6 (neurotransmitter transporter, GABA), member 1): ISO from ClinVar PMID:28492532
- Tgfbr2 (transforming growth factor, beta receptor II): ISO from ClinVar PMID:25741868
- Tlk2 (tousled-like kinase 2 (Arabidopsis)): ISO from ClinVar PMID:28492532
- Tspear (thrombospondin type laminin G domain and EAR repeats): ISO from ClinVar PMID:24033266
- Vps13b (vacuolar protein sorting 13B): ISO from ClinVar PMID:25741868
- Yars2 (tyrosyl-tRNA synthetase 2 (mitochondrial)): ISO from ClinVar PMID:25741868
- Zap70 (zeta-chain (TCR) associated protein kinase): ISO from ClinVar PMID:25741868
- Zfp469 (zinc finger protein 469): ISO from ClinVar PMID:28492532

Genes annotated directly: ISO from ClinVar (11):
- Aloxe3 (arachidonate lipoxygenase 3)
- Ank2 (ankyrin 2, brain)
- Ash1l (ASH1 like histone lysine methyltransferase)
- Col5a1 (collagen, type V, alpha 1)
- Deaf1 (DEAF1, transcription factor)
- Elovl4 (ELOVL fatty acid elongase 4)
- Hnrnpu (heterogeneous nuclear ribonucleoprotein U)
- Hspb1 (heat shock protein family B (small) member 1)
- Prkg1 (protein kinase, cGMP-dependent, type I)
- Srebf2 (sterol regulatory element binding factor 2)
- Tcf4 (transcription factor 4)

Further genes annotated to more specific terms (17):
Alpk1 Cst6 Edar Edaradd Fzd6 Ikbkg Itpr2 Kdf1 Krt14 Lef1 Lig3 Mvk Nfkbia Ntrk1 Pstpip1 Tgm1 Traf6
